adult esophagus
Drosophila melanogaster, Alliance of Genome Resources curated wild-type expression

Portion of the adult foregut that extends from the cibarium anteriorly, through the brain to the proventriculus posteriorly.

Identifier: FBbt:00003131
Synonyms: adult oesophagus
Parent terms: is a esophagus; part of adult foregut
Child terms with annotated genes: adult esophageal muscle cell (1)

Genes expressed here (6):
- e (ebony): (pharate adult stage, immunohistochemistry) PMID:19715698
- Hmgcr (HMG Coenzyme A reductase): (adult stage, immunohistochemistry) PMID:17264888
- nrv1 (nervana 1): (adult stage, in situ reporter) PMID:10452950
- Tdc2 (Tyrosine decarboxylase 2): (adult stage, in situ reporter) PMID:21206762
- Thor (thor): (adult stage, in situ reporter) PMID:8725239
- TyrRII (Tyramine receptor II): (adult stage, in situ reporter) PMID:25743690

Further genes annotated to more specific terms (1):
- Mhc (Myosin heavy chain)
